# mRNA 5'-UTR binding (GO:0048027)

Organism: Rattus norvegicus
Source: miEAA, GO Annotations indirect mature

microRNAs (1):
rno-miR-141-3p
